# 46,XY sex reversal 6

Organism: Homo sapiens
Source: GenCC gene-disease validity submissions

Genes (1):
- MAP3K1 (mitogen-activated protein kinase kinase kinase 1): strong (autosomal dominant, Ambry Genetics); strong (autosomal dominant, Labcorp Genetics (formerly Invitae)) PMID:21129722 PMID:21559298; definitive (autosomal dominant, G2P) PMID:5419329 PMID:12476449; strong (autosomal dominant, PanelApp Australia) PMID:21129722 PMID:32986312

Identifier: MONDO:0013410
